Organism: Homo sapiens
Source: Harmonizome dataset JASPAR Predicted Human Transcription Factor Targets 2025
Set type: transcription factor
Association: target gene-transcription factor associations predicted using known transcription factor binding site motifs
Measurement: association by computational motif search

Genes (2500):
KLK6, CD209, CDC42EP5, DHRSX, CACNG6, TNIP2, ZBED1, TSPY10, NTF4, ASMTL, KCNN4, ENTPD8, GLRX3, FAM25G, MED16, TMC4, ANKRD11, RORA, POFUT2, TOR1A, LGALS7B, SUMO2, RAB40B, SHC2, ASPG,
FUT1, KLHL26, CORIN, SHOX, SPG7, LYNX1, FGF21, H4C15, GTPBP6, CERS1, PTPRN2, LARP4B, HSD17B14, LOC102724428, CCDC40, TSEN34, ZNF768, TMEM200B, ZNF629, C1QTNF5, HID1, EPPK1, ALPP, LYNX1-SLURP2, ZNF367,
TBC1D16, ITIH5, MCM7, CLSTN1, LMF2, ZDHHC11, LMNB2, TRPV4, AFDN, FARP2, LTBP3, GPRIN2, SLC44A4, PEX6, MTRR, IGLON5, PXDN, POMGNT2, BAIAP2, FASN, SHANK3, SYNE3, USP32, NIPSNAP1, SEMA6B,
SLC25A23, PLD6, KMT5B, MPZ, LILRA6, DMPK, AURKAIP1, CDH17, CPAMD8, ANKRD13D, GNG7, DUSP8, SLC25A6, TMEM141, ANXA8L1, CTDSPL, HCST, HELZ2, SLC66A2, AIRE, CEP131, RIPK4, SBK2, DPEP3, PARD6G,
DMTN, KDELR2, CNKSR3, RPL15, CTAG1A, PRICKLE1, UBE2G1, EPOP, SQSTM1, PITX3, SMIM1, ELMO1, TCFL5, PTPRH, USP54, BOLA2B, NPHS1, DMWD, INPP5A, TDRP, UBE2Q1, ADAM8, GPR132, CPNE2, CELSR3,
CKB, LCN10, INPP5E, MOGAT3, THEM6, MMP24, PARD3, ZNF433, CERS3, PTGER1, C1QTNF12, MFNG, UNC13D, TNFRSF18, TBC1D3G, LYSMD4, IDH2, ARHGDIA, CREB3L4, PPP1R9B, CRLF1, HNRNPC, ZFPM1, AXIN1, NOTCH3,
KRTAP5-11, GPR157, FLT1, BEX2, MYO1E, CDYL2, PDLIM7, CIMAP1B, UNKL, APBA3, NKX2-4, COPZ2, ANKRD44, IRAK1, TTC7B, MYBPC2, ANHX, ANKLE2, RRAD, NHLRC1, TVP23C-CDRT4, FKRP, METRN, PRSS22, AHNAK2,
BRD9, TRIP13, CIAO3, OSBPL2, ZNF746, DPEP2, GYS1, SLC25A1, CARS1, NRBP2, PRR35, SRRM5, TMEM86B, H2AB2, KIAA0930, OBP2B, PPP2R3B, RAB3B, EPS8L1, MROH6, SDF4, LGALS12, SCMH1, FNBP1, VDAC1,
SCO2, MYL9, TAOK3, CHD6, DUT-AS1, PDE4C, H2AC11, COL11A2, TM6SF2, SLC12A7, EGLN3, RCAN2, MTCL2, GLUL, LLGL1, KANSL1, ZNF44, EFS, KDR, TONSL, PDCD1, CCDC9B, EBF4, CYB561, HRH3,
FAM89A, CCDC169-SOHLH2, TMEM271, TTF2, MYZAP, SLC2A6, FBXL16, GDNF, CACNA1B, ABCB10, RGS11, RPH3AL, ITM2C, MMP17, TOX3, YTHDF1, GRAMD2A, DIP2C, B4GALNT4, PIGU, PACSIN2, PYDC1, MRPL30, RNASET2, CCDC154,
MAP3K12, ZNF260, ADI1, EFNA2, TFPT, ZNF777, VASH2, TRMT61A, PTK6, PPP4R1, MAMDC4, LOC112694756, PPIC, SLC16A11, PSG8, TMEM221, CACNG7, RASGEF1A, MICALL2, KCNH2, TXNDC5, UBL4A, MMP23B, CYBA, PVALEF,
PGGHG, ARHGEF16, TMEM59L, SH3BP2, PLPP2, PITPNM2, UBXN6, ENKD1, GOLT1A, VEGFB, NME3, SPNS2, SLC22A23, TMEM120A, LPAR2, BRD1, CDON, DRC4, SPTSSA, ELL, PKMYT1, TBC1D3I, LHB, LRRC75B, SLC12A8,
MAGEA1, EVPL, ADCY9, PRXL2B, RHBDF2, SPATA31C2, GMEB2, ALKAL2, PHETA1, TNS3, VSX1, FAM110C, HACD2, CYTH3, FAM193A, SLC38A2, CLCF1, ZNF443, NPIPA8, PNPLA3, GRID1, SLC7A1, ABR, ST20-MTHFS, STARD7,
TRABD, CEBPD, POTEF, LRP5, PVALB, NCAPG2, PROC, TTLL12, FTL, STX2, SLC6A20, NCAPH2, MAX, GLS2, CYP4F11, NTN3, PTPRCAP, ZNF70, SCYL1, ASTN2, PEMT, PLIN4, ETF1, SACK1C, SLC39A4,
TEKT4, RUVBL2, DUSP13B, EGFL7, OLFM1, PRPF31, NSMAF, MBOAT7, SYT3, MEGF6, POLGARF, AMDHD1, SLC25A22, CCDC93, MORC4, MYCL, TNFRSF25, CEP104, NPFFR1, LEMD2, CSNK2A2, ELOF1, SLC25A34, COL9A2, LMTK1,
SDC1, OPLAH, TSTD1, PRKD2, EHMT2, FLOT2, NKAIN4, ARFGAP1, NID1, ZFR2, NAPSA, GAL3ST3, GFOD1, UBE2J2, LAGE3, ENPP7, KCNK17, SAMD4A, NFYB, LRRC26, IQANK1, COL4A3, DOK4, TMSB15C, SFTPA2,
SHB, APBB1, HAP1, TMEM184A, FAM9A, ALPG, RIMS3, PIK3CB, DOCK6, RAB20, LRFN1, FOXD3, CLIC3, ASPNAT, SLIT3, LRRK1, HAUS7, ANK3, AGPAT3, ADSS1, ZFAND2A, PKP3, RBBP7, NTAQ1, NRXN2,
TMEM253, CT45A8, SPATA17, SAMHD1, HBA1, FOXI2, AQP12B, CHST1, PLPPR3, PLEKHA7, KCNJ18, CNPY2, CMIP, PRICKLE3, DIPK1C, PRG2, GPR155, FOXRED2, ASAP1, HLA-C, TMEM210, PLA2G3, FZD9, STK24, DUSP29,
REPS1, TRPV3, ADAM11, DRD1, PIP4K2A, DEGS2, ZNF799, EML2, ADAMTS10, ARGLU1, PRSS27, GLT1D1, RBBP8NL, NUDT18, ALPK3, OPN1MW3, TNFRSF10A, TANGO2, ARVCF, SCGB1D1, ZBTB7A, PPY, SLC48A1, RBM24, BRD7,
RRP1B, TMEM87B, CBX6, RPL26, ZFAND4, FBL, ATP2B4, INSYN1, CTAG1B, HS6ST1, RGS9BP, RIBC2, SMC1B, TMEM18, KNDC1, STX1A, EPOR, IQGAP3, RPS2, FUOM, MRPS24, CLUL1, RRAGD, FAM171A1, SCGB1C2,
BEND5, CD8B, ADCY8, SIGIRR, HTR1D, ARSA, RRP9, FBXW9, SPATA2L, NLRP3, CFAP90, RPS6KA5, APOA5, ITGA5, F8A1, F8A2, KRT4, RAB4A-AS1, FAM240C, WNT3A, SOX8, LMF1, USP6NL, NUMBL, TMEM161A,
PRAG1, IFFO1, TM7SF2, TAC4, PDZK1IP1, TTC13, ARV1, SPAG8, TELO2, POU6F1, ABLIM2, ZNF12, TIGD5, AGPAT2, HIVEP3, PITPNM1, C3, MYL11, CSNK1D, BICDL2, CD24, CEP120, TIMCC, TPTEP2-CSNK1E, TNNI3,
PNMA6A, TPTE2, ARHGAP30, PLPP7, NOTCH1, TBX2, BHLHA15, GAPDH, SPTB, SETD1B, GSDMD, TNFRSF4, CTAG2, REXO1, GPR3, IFT25, ISYNA1, FXYD7, CLCN7, UBE3C, SNED1, TSPAN2, IRGQ, ADGRL1, TIPE1,
C2CD4C, RARRES1, ARMH3, TMEM171, SH3BP1, RUFY2, COMTD1, LONP1, ADRA2C, RALY, NT5C, EZR, ALOX12, LINGO3, CD8B2, CERK, KCNIP3, LMX1B, SCGB3A1, PLPPR2, RGL3, SEC14L2, GFPT2, CCDC137, KIAA2013,
A4GALT, ALOX5, PKD1, VPS26B, IQSEC1, TGFB3, LNX1, SYT15B, DMBX1, APEH, MYH9, SHANK2, RAB11FIP1, PCP2, DOP1B, NPTX1, EPHA10, AFAP1L2, TMEM119, PDXK, MMAB, HMGA1, FRAT1, HACD1, NTNG2,
NINJ1, MAPK11, PYGB, LPCAT4, H2BC4, SPNS1, USP48, ANXA11, HBA2, ZNF592, DLK2, GABRQ, ABHD8, PIGW, GBX1, PPHLN1, KMT2B, TUBB4A, XPO6, FGF19, PRKAR1B, PAXIP1, SYCP2, PCGF3, FLII,
TCIRG1, CIB1, HS3ST6, SH3KBP1, CACNA1H, GKN1, VEZF1, CTSF, CHRNA3, PIP4K2B, MRPL38, PNCK, SIGLEC14, SIGLEC5, MFHAS1, DNAH2, LYL1, ANKRD52, TCEAL6, SLC23A1, BIRC5, ACD, STK39, USF2, RNASEH1,
PYGM, MBNL3, GBGT1, SPPL2A, LRRC23, POLDIP2, VMA12, COL18A1, MAFG, DNAJC5, FMNL3, MKNK1, MOB3C, C2CD2, ECE1, TFR2, CLIP1, LGALS9C, F8A3, HNRNPL, IL17REL, CBFA2T3, TMEM127, HDAC7, RHOD,
CSTB, TWIST2, DBNDD1, SLC6A6, FADD, RIIAD1, NTN5, SFMBT1, HHEX, GMPPA, FOSL1, SLC20A2, MAOB, RHBDF1, ADAMTS7, MMACHC, STAU1, WDR27, TOX2, POLR2J3, SMIM44, KCNH8, MAGI1, ZER1, CADM3,
CATSPERZ, CDK9, TMEM132D, ST3GAL1, TMED7-TICAM2, TBC1D9B, YPEL1, SMARCC1, CDH15, FAM53B, DHH, MPDU1, MSLN, HES6, HERC3, CAPN5, PTBP1, CISD3, SPRYD3, FKBP1A, SLC27A5, PINX1, MUC6, LCN12, ATOSB,
ACSS1, RASGEF1C, GOLGA3, NEMP1, HAPLN3, BRF1, BCL11B, LOC102724560, CPT1C, MAD1L1, MCAM, SFXN2, SAP130, TMC6, SACK1E, DECR2, PRSS36, ANPEP, ZBTB12, NACAD, STX16, LSM14B, MFSD6L, EPX, MPP3,
UEVLD, MISFA, AEBP1, TERT, PARP3, UROS, BCCIP, DLGAP1, FXYD6-FXYD2, TCERG1L, PPP1R1B, GATD1, TMEM132B, CLDN19, CTDSP1, STAT3, GPR78, PLXNB2, RNF187, UQCC5, ICOSLG, FLNA, VSTM2L, BCORL1, CNIH2,
C1D, TMEM237, KCP, ABHD12, SERF2, C1QTNF6, ZNF442, DAGLB, AKR1B1, KAT2A, RHBG, TSNARE1, RET, COLEC12, ATP4A, FGF3, COMMD7, CHKA, IGFALS, SLC38A10, SLC6A19, SYNPO2L, ADAP1, TMEM115, UTF1,
ADCY1, RNF212, RNASE3, TMDD1, NANOS2, ZDHHC11B, KYAT1, CAMKV, MAP3K9, ARHGEF35, PRRT4, LRRFIP1, ZFYVE28, SLC9A3, TENM1, DDOST, DIRAS1, SH2D5, ZNF668, TBCD, FXYD5, PLA2G4D, AKIP1, MEGF8, GSK3A,
OXLD1, KCNK7, CTDSP2, FXYD3, SPRED3, MDK, SF3A2, PDZD2, PNMA8B, WDR86, PGF, DENND4B, SGK3, HR, FANCD2OS, TRAPPC14, CORO1B, KDM2A, GUCA2A, FYB2, VSIR, SLC2A4, PHF23, ALDH18A1, MTCH1,
ATXN10, RGL2, SVIL, LOC124905743, ACSF2, COPG2, RDH14, ADIRF, ATP5F1C, CABP2, CCSAP, GNA12, RBM14-RBM4, KCNJ4, ZNF654, SNRPD3, GUCD1, CATSPERQ, GTPBP3, EEF1A2, GAS7, KCNH3, TBC1D28, RIMKLA, KCNS2,
PHF21B, DPCD, CASTOR1, GGN, DISP3, MYO10, XYLT1, PPP1R1A, CARMIL3, YAF2, RBM26, EEPD1, FAM246A, PDS5A, CYB5R3, POC1B-GALNT4, SSH3, FSTL1, NT5DC2, TSPY4, TSPY9, MRPS26, PML, NOXA1, KCND3,
PARD3B, CD99, CT45A10, CLCNKA, GPHA2, FAHD1, SH3BP4, YBX2, AAGAB, RCOR2, RHPN2, PTGES, RNF157, ZNF316, LY6L, LMBR1, EMILIN3, ZNF625, MLLT1, HNRNPF, REXO4, CHKB, NACC2, FUT7, ABCG5,
SELENBP1, ANO8, AGMAT, UBQLN4, MUC5B, SCAF1, TUBB2A, TTC21A, KRTAP10-10, POLR2L, CYP11B2, QPRT, PLCXD1, DTX1, SERPINE2, ESPNL, URGCP-MRPS24, FGR, HDAC10, MFAP2, AHCY, HYI, PWWP2B, ADAMTS17, TRIM33,
DPAGT1, GCGR, SLC2A8, MYLK2, CAMSAP1, TNFRSF6B, B3GALT6, TBXA2R, MBOAT2, PPP1R12C, GPBAR1, TFE3, CCZ1B, ABCA2, ASAP3, WWC2, TESC, AQP5, AZIN2, DEFB119, DRAP1, TMEM238L, CHST15, CLASP1, TMEM114,
ZG16B, ANKRD39, ANKRD23, A1BG, RBM33, CIMAP1D, ARPIN-AP3S2, KRT17, ALAD, CSF3R, TPPP, SSTR4, SKI, SCAI, MAP3K15, MGAT4B, MEF2A, AK1, UBE2M, SDK2, NECTIN4, RBPMS2, SMG5, EXOC3L2, GH2,
RGS17, TMEM41A, IRF9, FAM219A, IGDCC4, LFNG, COX19, JPH1, CXCR3, SNAPC2, PITPNM3, USP29, GIPC1, SDC3, KMT2D, PTF1A, TRPC4AP, KDM6B, BMF, KLF15, SHISA2, EPHB2, DNAJC1, ERLN, MAPK12,
SH3PXD2A, PRR36, SYN3, DMRTA2, WNT7B, TTPA, ADD1, MTMR9, RWDD3, TMEM250, FAM81A, ZXDA, FLCN, SMPD4, KLHL21, PNMA6E, PRIMA1, PRR20E, TNS1, CDIP1, LAMA5, GRIN2C, HSD17B4, MYH7, SRD5A1,
NSUN2, PTX4, MVB12B, CAPZB, SPATA31A3, ZMYM2, SDF2L1, VWA7, CERS6, FLT4, KCTD15, GATA5, SLC8B1, TNFRSF10B, TIGD2, CMC4, DRC5, RAP1GAP, OTOS, MASP2, ITGAE, SPRN, RRBP1, SOHLH1, FADS6,
SMIM10L2B, CTNNAL1, CCER2, ZC3HAV1L, PSAPL1, TPSG1, NANOS3, SYCE1, NEURL1B, TFAP2A, ABCC5, BCL7C, CACNA1S, DEAF1, BID, FAM246B, LRRC75A, TNFSF4, EML3, NSMF, MCRIP1, NCOA4, DUSP28, FAM174C, ZNF784,
PPDPF, FXYD4, EGFLAM, NAP1L4, TTC9B, PMEPA1, PLXNB1, U2AF1L4, PALM, PLIN3, DHX58, WDR47, ABO, COL7A1, AMACR, ARL4C, RNF103, SLC1A5, AFAP1, CEP112, RFTN1, PCIF1, FTCD, SH2D6, SYNDIG1L,
BAK1, TVP23A, ULK3, HS1BP3, SYNM, USP33, RBPMS, UCMA, SUSD2, SLC75A1, OBSL1, STRBP, KCNC3, MELTF, ARL3, RNASEH2A, PRKAA2, PLPP3, PAEP, RASSF7, LRRC42, DFFB, ZNF695, NCOA6, CYP27C1,
EVA1B, PABPN1L, PPP2R2C, NHLH1, GLMP, TMEM89, KRTAP10-12, SFTPB, SORD, DOK1, EFHD2, PSMB9, GSTM1, PDE6B, EPB41L2, SGTA, FBXW5, SUSD3, WDR81, MPG, CCND2, CYTH1, NDUFAB1, SAMD8, TAGLN2,
YBEY, FARS2, LYRM4, FCGR3B, SPEM1, DYNC1LI2, BATF3, KRTAP12-3, SH3GL1, SOCS1, NCKAP5L, KRT76, PKLR, RPS19BP1, SLC7A4, ZNHIT2, CEACAM16, COPS9, AK8, SLC16A3, CDC42EP4, MAN1A1, CNTFR, DNAAF3, DTNB,
SCAMP3, THBD, KLHL25, PSMB8, DENND2B, TMBIM1, SLC6A4, ADAMTSL4, CAPN10, CPA1, LPCAT1, FAM131C, ATP8B1, CIRBP, NXPH3, ZNF761, PSORS1C2, KRTAP5-7, PXMP2, CD59, XAB2, MTUS1, RAB3A, POLD4, CCDC188,
ZNF717, NPIPA2, DALRD3, HDHD3, UNC5A, ENO3, SLC25A30, LARGE2, CD47, CKM, VWA1, PSG2, FAM236C, TUSC2, BRAT1, AP2A2, MMP28, DIPK1B, FBXO36, ZNF385A, TMEM47, COPS7B, SLC35D2, GET4, ITSN2,
SRL, LCN1, MLXIPL, ZDHHC14, RAB32, GPR173, DYNLT1, GPC2, STAG3, CCT6B, NYAP1, NRTN, KIN, WDR83OS, SPMAP2, TCAF2, EDN3, FBXO41, TSPY8, PNMA6F, APCDD1L, BAIAP2L2, FAM120C, PIGZ, CIMIP3,
DYRK1B, KHSRP, ZNF513, RUMY1, GABRE, CBX2, NKX2-3, LGALSL, DCUN1D2, NELFA, GRIFIN, CD151, PLAGL2, CASK, WDR90, FBXO17, MYCBP2, DGAT1, KRTAP5-2, CABLES2, STK10, SURF1, SURF2, CHRNE, ELP2,
ISCA2, HELZ, TRIB1, OLA1, HAAO, ADAMTSL5, TCF25, SOX15, LIM2, AMH, PIGQ, NHLRC4, ATP2B3, ECSCR, TTC34, NR4A2, IHH, NCS1, SCN3B, DPPA5, SAMD14, DPYSL4, DUS1L, LCORL, KCTD11,
ADGRA1, RGS19, OPRL1, NPC1L1, GALNT18, MFSD1, CSHL1, ARF1, VAX2, NPIPA6, TMSB15B, RAB6B, TMUB1, SHC3, N4BP2L1, DLGAP3, ZSCAN10, SLC52A2, ADA, PRR5, P3H4, COX6B2, SMAGP, RPLP2, RP9,
BBS9, PLA2R1, RAB3D, ADGRG2, TTLL10, LRIG3, RTL10, RNF216, FKBP10, LCNL1, DMKN, C1QA, BCAP31, ASGR1, ANKS6, CRELD2, TNFRSF1A, E2F8, FAM90A26, TBC1D24, AMOTL2, RTN2, CPXM2, MACROD1, TNFRSF13C,
ARF5, GPRIN1, VPS9D1, H3C13, BAZ1B, FIGLA, POLK, GRID2, STMN1, MAST4, SELENON, CFAP99, BCLAF3, CARMIL2, HSPE1-MOB4, ZNF878, TMEM215, ZC3H7A, TMEM79, OSBP, VPS72, ABHD15, UNK, ZC3H3, YWHAG,
ENDOU, HAGH, ZNF550, RO60, PRDX5, MADCAM1, TSPAN32, VARS1, FERMT1, KRT14, CRLF3, OSBPL5, ECI1, UCHL5, OPRK1, NUDT16, WDFY3, RNF103-CHMP3, TMEM169, PDCD6, SPACA7, VDAC2, IFFO2, MSI1, CYP2A7,
SP7, CNOT6L, OSBPL11, SH3GLB2, CRIP2, CEACAM4, SLC60A1, ZNF787, UCK1, MARCKSL1, QRICH2, CNRIP1, RNF126, PARD6A, LPIN2, PDF, NOL4L, SNX33, SH2B1, ZC2HC1C, GSAP, CARD10, CYP2U1, PEX10, CASKIN2,
CDC42EP2, PRDM10, HACE1, REV1, BGN, OTOP1, MEF2D, ZNF362, TRIM47, LDHD, RHOT2, USH1C, UBXN7, FN3KRP, ARHGAP45, BRCC3, P2RX1, ZNF239, MYOZ3, GSR, PKM, CCDC68, MINDY4, MRPS34, SYF2,
NARS2, TEX264, NDUFA10, USP27X, PAQR5, ARHGAP21, CIAO1, ZBED8L, HECTD1, PYY, NAGS, COPRS, ARHGAP6, BLTP3B, ZNF124, EME2, RPS6KA4, DBN1, HOMER3, MYBL2, PGP, ZP4, PCDHA4, MAP1LC3B, EPB41L3,
SMG1, LAMTOR1, PIP4P1, GALR2, LRP6, HOGA1, PANO1, TPGS1, MIXL1, AK7, KANK3, SLC6A8, BCAM, GAST, RFX6, CCDC166, NFKBIA, LOC107987479, TMEM184B, TLCD2, WT1, SLC35F1, CPLANE1, OXER1, TTC39B,
PDPK1, SLC44A3, NUBP2, CLPTM1L, GABBR2, UBXN1, SDHAF1, JAG2, PPP1R3D, TAGLN, SLC10A3, RPUSD1, ROGDI, CLEC18A, SYT2, TREH, ZNF624, MSANTD1, NOP14, TRAM2, NAALADL1, EEIG1, TMEM239, SLC43A2, IGSF3,
FAM171A2, ADCY2, RPS6KA2, ENY2, CASP6, ACVR2B, SURF4, IFITM10, RASEF, SLC16A2, ZNF83, EOGT, DNMT3A, RETREG3, GRB10, GPNMB, BTC, CCDC32, CDKN2D, TALDO1, SSTR5, NOC2L, CROCC2, VDR, DLG5,
JMJD8, CFL2, NCCRP1, STAC2, ELAVL1, MAN2B1, WDR83, CHIT1, SHISA8, ATP1A4, MLH3, ELOVL1, COX5B, SLC26A1, TMPRSS9, HCN4, ZNF764, BHLHE23, RBFOX1, CD248, SERPINF2, CHST9, PRAF2, STARD4, KCNK13,
PRSS8, FBXO24, CFAP157, TBC1D10C, ZNF786, PBX2, HIPK4, POLR3D, SLC35E2B, GPR179, FKBP8, GGTLC3, SLC34A1, PRKAA1, CEACAM5, RILPL2, PNMA8C, SSTR3, ATF5, ZNF132, EDF1, ZNF146, CREBBP, DACT2, BDKRB2,
DGLUCY, MFSD12, P2RX4, MAPKAPK2, PEAK1, GORASP1, GHRHR, RRS1, MRPS2, TMEM52, ZNF525, SLX1A, SLX1B, PRKDC, MCM4, ELF2, SCT, INF2, LAMC1, PTPMT1, AIFM3, CPSF1, POLR1A, CRYGN, PGLYRP4,
CD7, HGFAC, ATP2C2, COL1A1, FAM120A, WFIKKN1, ANKRD28, MAG, CXCL14, PRTN3, ZNF653, PAX8, RNFT1-DT, UPF2, FBXO3, MACROH2A1, IGLL1, TNRC6C, NCDN, FSCN2, PRKCQ, ISM1, GPSM1, PACC1, NOXO1,
RPP25L, USHBP1, KIF3A, CRB2, FJX1, DPF3, SAXO3, CKMT2, TP53RK, CA2, GPR108, PFN4, SLC46A2, VIPR2, UNC13A, KIF27, ADM2, POM121C, MYO15A, SCUBE1, MAPK3, CCNK, ZNF709, SMIM29, GFY,
PTH2, ZNF32, TFAP4, C8G, KDF1, EIF4E1B, GSC2, SNCB, MECP2, VAMP2, SLC12A5, ZNF41, NDC1, NUCKS1, NKX6-2, NDUFA11, IL15RA, NHEJ1, ZZZ3, KLF13, LHX1, ANAPC2, PTGES2, TIMM10, ECHS1,
PTPRN, POFUT1, PGAM5, PSCA, PROK2, KDM6A, SLC4A10, PUS7, HEYL, TNFRSF10C, TBC1D20, GINS1, IGF2, YDJC, CCDC146, EMX1, NHSL1, TULP1, CNMD, SERPINA2, PHTF1, EGFL8, TMEM276-ZFTRAF1, RABAC1, CACNG1,
LGALS3BP, ITGA11, MYLK, TLE5, ANKRD40, ARX, MRGPRG, TRPT1, SEMA3G, ATG14, SLC9D1, SKP1, CBLN3, MEX3D, PANK3, SLC29A3, PLPP4, ADAM19, P4HA3, RADIL, HBEGF, SPON2, ZNF180, GPS1, CACNB1,
PNMA3, SMARCD2, MTA2, NMNAT3, RUFY4, LAPTM5, SIGLEC16, NAPB, LRRC3, INPP5D, ASPRV1, GRK1, KIAA0753, TXNDC17, STOML2, MIA3, LGALS1, RAX, SGSH, NPFF, CCNE1, SHISAL2A, LRRN2, KLHL34, ARSD,
SMYD3, CCDC106, STOM, GLG1, KCNA7, HCRT, KIAA0319L, TPSD1, VANGL2, SLC34A3, DOLPP1, ZNF646, NDUFA2, KCNE3, SLC39A6, RRP36, GAK, PRDM5, RCC2, SPOCD1, CLMP, SLC25A35, ZSCAN29, TUBB8, KRABD3,
RAPSN, TMPPE, GLB1, COL4A4, GNPAT, FSAF1, KLK8, TREX1, S100A7, SLC22A31, SHANK1, ALDH1A3, DAAM2-AS1, TBC1D3L, RALGAPA1, LRRC47, JMJD4, MGLL, SPC24, CDK5R2, TMEM98, NACC1, UROD, CFAP45, SBNO2,
LIF, PRSS55, SIGLEC6, ANOS1, ACOT11, HERC4, KIF13B, DGKZ, INS, LOC102724652, CENPV, MATN1, PANX2, EMC6, DBF4, SIK3, SACK1H, EXPH5, SAPCD2, RBMS1, ERBB4, TYROBP, CSH2, CSH1, IGSF9B,
SLTM, LY6G6F, ZBTB26, ULBP3, ATP8B3, FAM47E-STBD1, ACE, MOGAT1, USP49, PLA2G4F, SH3GL3, KRTAP10-11, TUBB8B, SNAP91, RPS6KL1, BHLHA9, SBK1, MOGS, RCOR1, STX1B, CTSZ, PLA2G4B, RIMS2, TUBGCP2, AIFM2,
HSPG2, GDF6, ZNF281, MRGPRD, TUG1, CYFIP1, TFCP2, YBX3, PROCA1, GH1, CD81, LRIT1, GUCA2B, SDK1, MOCOS, ZNF334, BCL6B, GIT1, DMAP1, PRX, TMEM88, SCAF4, RASAL1, OTOP2, TAS1R3,
GPR20, MCFD2, CRTAC1, TRAF3, NAP1L1, PAIP1, RGS10, TMEM267, LHX9, RSRC1, ZNF823, ATP5PD, CLDND2, FOXQ1, INTS1, CAPN12, NBPF10, PRSS21, STRN4, ZFP57, PSG3, TEPSIN, NDUFAF8, MPST, BCL2L10,
RNF208, TMEM256, ZBTB34, POC1B, FNDC5, ACADM, MSRB1, DNAH17, UNCX, GNA13, SMCO4, DDN, PLCD3, FAM135B, CTSD, CALM2, SCNN1A, TIFA, VSTM5, PRAC1, KLHL30, GK5, RAB11FIP5, CXCL16, EEF1AKMT1,
APMAP, ARHGAP39, ORAI1, RACK1, PRR12, HLX, IL11, TRPM2, CTXN1, SIX5, PCMTD2, PTPRA, NDUFB10, CDKN2AIP, NLN, RNF149, CHRAC1, CDK11A, CACNA2D2, PCBP3, AGAP1, ADAMTS2, CDK11B, KRTCAP2, TRIM46,
TMEM205, CT45A7, FBN1, NFATC1, APBB2, TBC1D3K, TBC1D3E, TSPAN4, GNB1L, ERCC2, ARHGAP9, LGI2, MMRN2, PAQR7, CHST10, HOOK3, GPR84, FRMD5, CBLN4, REEP3, JMJD1C, NBPF1, KRT3, S100A9, SCRN1,
PIK3AP1, ERO1A, TLR9, PYCR1, RRAS, FRRS1L, BAIAP3, LTA, NKX1-1, SAA2, CPSF4L, TXN2, B4GAT1, ONECUT3, UBE2G2, WEE2, DENND11, AP4M1, ENG, SAMD5, MON1A, ABCD1, LGALS3, WASF1, CDC40,
COL23A1, KCNT1, DCAF1, ANKRD50, SUV39H2, MSANTD2, NSD2, DHDDS, SS18L1, DGKD, EEF1AKMT2, LRRC56, SSH1, ELOVL7, ABCA1, ZNF598, NPW, CCNA1, BEGAIN, OMP, FGF4, ELOVL2, REM1, TIMM8A, LYPD2,
GJC2, RABEP2, NAPRT, LAMP2, FGF6, SNX1, MIF4GD, NUP58, ALYREF, ASMT, FSCN1, AP2S1, RFX8, POLE2, SPOUT1, NR6A1, COBL, KATNIP, SLC25A29, ZNF428, CEP19, PARP12, PRSS53, MIB1, UFSP1,
TOE1, PHYKPL, KRT72, KLHL11, MRPL39, AVPR1B, TIRAP, CDC45, UFD1, ARPC4-TTLL3, ADSS2, UBE2N, NUDT8, NOL6, SLC35C1, GREB1L, COMP, SLC6A18, CAPN1, PSTPIP2, LBX1, RILPL1, KCNJ11, NRP1, SYNGAP1,
GNPDA1, CACNA2D3, FAM13A, BAG1, PIAS3, MTA1, TIAL1, PLXND1, MICOS10, ADCY6, PIK3R6, VPREB1, WDR97, RCC1L, TESK1, KRT5, PSMA7, NANOS1, MORF4L1, STKLD1, EFCAB11, TDP1, LRP2, COL4A1, SCLY,
CTU2, ABCG4, CHST14, UNC79, BTBD7, MRPL3, SYT13, BCAT2, NECAB3, MRPL41, CXCL1, ABHD14A, CST4, XPO4, AKAP8L, SHROOM1, SMG6, NABP2, STIP1, LKAAEAR1, PTGR1, SSX2IP, SLC18A2, ALX3, ZNF596,
NPPC, IRF2BP1, RC3H2, KRT85, GPR31, NAT8, NUDT19, IRF7, SCAP, RNF39, GRK4, TRIM26, MAP4K5, ELF4, RFNG, GMPPB, VPS35, ORC6, TFEB, ESAM, CDHR2, SNAI1, OGFRL1, VEGFA, SYBU,
IFITM5, TGFBI, NUP62, GNG4, RAPGEF5, COPS2, GALK2, HOXA7, FASTK, RAB36, TZMP1, AUNIP, ST6GALNAC6, NCOR2, SLC2A7, CARD11, ACTRT3, CRYBA2, CFAP57, ST8SIA6, GRM4, CIZ1, TOMT, CCT5, ATPSCKMT,
SLURP2, SLC7A5, FCHSD1, NID2, PCNX2, TGIF2-RAB5IF, RBFOX3, MTERF3, WNT4, PRKAR1A, DCDC2B, USB1, TRAM1, CCDC14, KLHL17, WNT9A, MAGEL2, SGCB, PRKCE, KBTBD4, LY75-CD302, SVBP, MRPL14, NOVA2, MMP24OS,
SMNDC1, KRT36, PHF2, RABL6, NBAS, NCKAP1, UNC119, GALP, USP9X, KIF12, SPDYE18, TNIK, CCDC69, GRIK5, CDC42BPB, DENND1C, CITED4, ZNF490, LRRC41, HSF2BP, DUSP12, MVP, MFGE8, PTGIS, PHF7,
CASKIN1, VSTM4, PYGL, RAPGEF1, ARL5A, IL1RN, IFT57, WASL, PPARA, ARHGAP22, DRGX, BRD3OS, ESRRG, ZNF888, TEAD4, FBLN2, ZNF385C, GTPBP4, FEV, NUTM2E, SNX22, ANKRD60, PRKX, BMP8B, S100A14,
SLC37A4, ZHX3, ADCK2, CHN1, GDE1, RNF227, ZNF813, KLHDC7A, ZNF395, RING1, MAP3K6, FAM107A, PPP1R3B, AMMECR1L, DOK7, KATNBL1, CCDC187, TREX2, DKKL1, ABHD17A, PLA2G6, SPI1, THBS3, ATP13A2, ATP10A,
CCER1, CD79B, TRAP1, PTPRS, GK, TH, ADGRE3, ANKRD30BL, LILRA4, ZNF630, TMEM243, FBLN7, FOXL3, CILP2, VPS37B, FLYWCH2, TEAD2, CXXC1, ARL8A, GPR135, PRDM6, POPDC3, CD58, MYL6, FAM120B,
GFUS, CNKSR1, GALNT9, GJB4, MCM3AP, SNAPC4, SLC17A9, ZDHHC12, GNPNAT1, HES7, NEK9, SLC12A4, TDRD10, GABPB1, EZH2, CRYBB1, ZNF14, ZNF808, RDH10, CABP4, PET100, B4GALT2, SHISA6, PSD2, NOTO,
ASCL2, ZNF181, NKAIN2, PANK4, TSPAN13, RHOC, ADGRA3, PROB1, ACVR1C, ADCK5, HERC2, PDZRN3, UBE2Z, SCN2B, CHUK, SFPQ, PDIA2, SGCE, CARD9, ELL3, LCN2, CFAP20, IGFBP3, EVI5L, VPREB3,
EVC2, MEMO1, RICTOR, C1QTNF8, PNO1, NUP210, FGF18, CCDC88C, ERFE, LAPTM4A, EPB42, BEND3, EXOSC10, MCF2L, MAP9, PRAC2, SLC49A3, FAM168A, CSP2, DEPDC1B, GSTM5, KHDRBS3, NEUROG1, WNT10A, LMAN1L,
OGFR, KRTAP5-1, GPR152, PDE2A, PSMB2, MAP7D2, ZNF524, MAGEA3, ANKRD10, TIE1, FCRL5, MSX1, PPP1R35, SEMA5A, DUSP3, PANK1, GLOD4, RHOU, MRM3, TFCP2L1, AK3, ITGB2, PDGFA, LYPD8, MYOD1,
SCAMP5, PIERCE1, CHRNB4, TEX38, TCF19, ABCA5, CHRNB2, CCHCR1, HBQ1, ZNF197, PHF19, SHE, CGB1, TUBG1, ENTPD5, PRRG3, SLC35H1, RNF223, TBC1D10B, SYSRN, DNASE2, ANKRD33B, MAGEA6, MAB21L4, LHX3

Set: ZBTB24
zinc finger and BTB domain containing 24. This gene encodes a protein similar to a protein in rodents which is induced by bone morphogenic protein 2 in vitro. [provided by RefSeq, Aug 2011] (NCBI Entrez Gene Database, 9841)
Link: https://ncbi.nlm.nih.gov/gene/9841
